# XRCC6

Organism: Homo sapiens
Source: Harmonizome dataset Pathway Commons Protein-Protein Interactions
Set type: interacting protein
Association: protein-protein associations from low-throughput or high-throughput protein-protein interaction data
Measurement: association by data aggregation

X-ray repair complementing defective repair in Chinese hamster cells 6. The p70/p80 autoantigen is a nuclear complex consisting of two subunits with molecular masses of approximately 70 and 80 kDa. The complex functions as a single-stranded DNA-dependent ATP-dependent helicase. The complex may be involved in the repair of nonhomologous DNA ends such as that required for double-strand break repair, transposition, and V(D)J recombination. High levels of autoantibodies to p70 and p80 have been found in some patients with systemic lupus erythematosus. [provided by RefSeq, Jul 2008] (NCBI Entrez Gene Database, 2547)

Genes (2793):
A1CF, AAK1, AAMP, AARD, AARS1, AASS, ABAT, ABCB7, ABCD1, ABCD3, ABCD4, ABCE1, ABCF1, ABCF3, ABL1, ABLIM1, ABLIM3, ABT1, ACAA1, ACACA, ACAD9, ACADM, ACADS, ACAT1, ACD,
ACIN1, ACLY, ACO2, ACOT13, ACOT8, ACOT9, ACOX1, ACP1, ACP2, ACSM3, ACTA2, ACTB, ACTBL2, ACTC1, ACTG1, ACTG2, ACTL6A, ACTN1, ACTN2, ACTN3, ACTN4, ACTR1A, ACTR2, ACTR3, ADAMTSL4,
ADCY7, ADD1, ADD3, ADGRF5, ADGRV1, ADK, ADNP, ADNP2, ADRM1, AFDN, AFG2A, AFG2B, AFG3L2, AGBL1, AGK, AGL, AGO1, AGO2, AGO3, AGPAT5, AGRN, AHCTF1, AHCY, AHNAK, AHSA1,
AIFM1, AIMP1, AIMP2, AK2, AKAP1, AKAP8, AKAP8L, AKR1C1, AKR7A2, ALAD, ALB, ALDH18A1, ALDH1B1, ALDH1L2, ALDH2, ALDH3A2, ALDH9A1, ALDOA, ALDOC, ALG1, ALKBH2, ALKBH5, ALPI, ALYREF, AMPD1,
ANAPC1, ANK2, ANKFY1, ANKHD1, ANKRD17, ANKRD30B, ANLN, ANP32A, ANP32B, ANXA1, ANXA2, ANXA4, ANXA6, ANXA7, AP1B1, AP1G1, AP2A1, AP2A2, AP2B1, AP2M1, AP2S1, AP3B1, AP3B2, AP3D1, APBB1IP,
APC, APEH, APEX1, API5, APLF, APOB, APOBEC3B, APOBEC3C, APOE, APRT, APTX, AQR, AR, ARAP1, ARCN1, ARF1, ARF3, ARF4, ARF5, ARF6, ARFGEF2, ARG1, ARHGAP1, ARHGAP17, ARHGAP21,
ARHGAP4, ARHGAP5, ARHGEF1, ARHGEF11, ARHGEF12, ARHGEF17, ARHGEF2, ARHGEF6, ARHGEF7, ARID1A, ARID3A, ARID3B, ARL1, ARL2, ARNT, ARPC1A, ARPC2, ARPC3, ARPC4, ARPC5, ARPC5L, ARR3, ARRB1, ARRB2, ASAH1,
ASCC3, ASF1A, ASF1B, ASNS, ASPH, ASS1, ATAD1, ATAD3A, ATAD3B, ATAD3C, ATE1, ATF2, ATG16L1, ATG3, ATG4B, ATG7, ATIC, ATL3, ATM, ATP1A1, ATP1A2, ATP1A3, ATP1A4, ATP23, ATP2A1,
ATP2A2, ATP2A3, ATP2B1, ATP2B2, ATP2B3, ATP2B4, ATP4A, ATP5F1A, ATP5F1B, ATP5F1C, ATP5F1D, ATP5ME, ATP5MF, ATP5MG, ATP5MK, ATP5PB, ATP5PD, ATP5PO, ATP6V1A, ATP6V1B2, ATP6V1E1, ATP6V1G2, ATP6V1H, ATR, ATRX,
ATXN10, ATXN2L, ATXN3, AUH, AURKA, AURKB, AXIN1, AZGP1, AZI2, AZU1, BABAM1, BABAM2, BACH1, BAG2, BAG4, BAG6, BANF1, BARD1, BAX, BAZ1A, BBS9, BCAP31, BCAS2, BCKDHA, BCL2L2-PABPN1,
BCL7C, BCLAF1, BCR, BIN1, BIRC5, BLM, BLVRB, BMP2K, BMS1, BOLA2, BPIFC, BRCA1, BRD8, BRIX1, BROX, BSG, BSN, BTAF1, BTG1, BUB1, BUB1B, BUB3, BUD23, BUD31, BYSL,
BZW1, BZW2, C18orf32, C19orf53, C1QBP, C2orf69, C8orf33, CACYBP, CAD, CALCOCO2, CALD1, CALM1, CALML5, CALR, CAMK1D, CAMK2D, CAMK2G, CAMKK2, CAMSAP2, CAMSAP3, CAND1, CANX, CAP1, CAPG, CAPN1,
CAPN11, CAPN2, CAPNS1, CAPRIN1, CAPZA1, CAPZA2, CAPZB, CARD9, CARM1, CARS1, CAT, CAVIN1, CAVIN3, CBL, CBLB, CBR1, CBR3, CBS, CBX1, CBX3, CBX5, CCAR1, CCDC124, CCDC148, CCDC59,
CCDC77, CCDC85C, CCDC86, CCDC88C, CCDC9, CCM2L, CCN1, CCNA1, CCNB1, CCNT1, CCT2, CCT3, CCT4, CCT5, CCT6A, CCT7, CCT8, CD2AP, CD40, CD59, CDC14A, CDC16, CDC23, CDC27, CDC37,
CDC42, CDC42EP1, CDC5L, CDC73, CDCA5, CDH1, CDIPT, CDK1, CDK12, CDK13, CDK17, CDK2, CDK2AP1, CDK3, CDK4, CDK5, CDK7, CDK9, CDKN1A, CDKN2AIP, CDSN, CEBPA, CEBPZ, CELF1, CELF2,
CENPA, CENPF, CENPV, CEPT1, CFAP410, CFL1, CFL2, CFLAR, CFTR, CGGBP1, CHAF1A, CHAF1B, CHAMP1, CHCHD1, CHCHD2, CHCHD3, CHD1L, CHD3, CHD4, CHD5, CHD7, CHD8, CHEK1, CHERP, CHI3L1,
CHLSN, CHMP2A, CHMP4B, CHTF18, CHTOP, CHUK, CIRBP, CKAP4, CKAP5, CKB, CLASP1, CLASP2, CLGN, CLIC1, CLIC2, CLIC5, CLN6, CLNS1A, CLP1, CLPB, CLPP, CLPX, CLTA, CLTB, CLTC,
CLTCL1, CLU, CMAS, CMSS1, CMTM6, CMYA5, CNBP, CNDP2, CNN2, CNN3, CNOT1, CNOT10, CNOT11, CNOT3, CNP, COA5, COA6, COASY, COBLL1, COIL, COL17A1, COL8A1, COLGALT1, COMT, COPA,
COPB1, COPB2, COPE, COPG1, COPG2, COPRS, COPS3, COPS5, COPS6, CORO1B, CORO1C, CORO7, COXFA4, CPAP, CPNE1, CPNE3, CPSF1, CPSF2, CPSF3, CPSF4, CPSF6, CPSF7, CPT1A, CRCP, CREBBP,
CRKL, CROCC, CRYBG1, CRYZ, CS, CSDE1, CSE1L, CSK, CSN2, CSNK1A1, CSNK1A1L, CSNK1D, CSNK1E, CSNK2A1, CSNK2A2, CSNK2B, CSTA, CSTB, CSTF1, CSTF2, CSTF3, CTBP2, CTCF, CTNNA1, CTNNB1,
CTNND1, CTPS1, CTPS2, CTSA, CTSD, CTSG, CTSH, CTTN, CUL1, CUL2, CUL3, CUL4A, CUL4B, CUL5, CUL9, CWC27, CWF19L1, CWF19L2, CYB5R3, CYCS, CYFIP1, CYFIP2, CYP2C8, CYP4Z2P, CYRIA,
CYRIB, DAB2, DAGLB, DAP3, DAPK3, DARS1, DARS2, DAZAP1, DBN1, DBR1, DCAF1, DCD, DCPH1, DCTN1, DCTN2, DCXR, DDA1, DDB1, DDB2, DDOST, DDR1, DDRGK1, DDX1, DDX17, DDX18,
DDX19A, DDX19B, DDX20, DDX21, DDX23, DDX24, DDX27, DDX28, DDX39A, DDX39B, DDX3X, DDX3Y, DDX41, DDX42, DDX46, DDX47, DDX5, DDX50, DDX52, DDX54, DDX55, DDX56, DDX6, DECR1, DECR2,
DEK, DEPDC7, DGAT2L7P, DGKE, DGKZ, DHCR24, DHCR7, DHRS2, DHX15, DHX16, DHX29, DHX30, DHX33, DHX36, DHX37, DHX38, DHX57, DHX8, DHX9, DIAPH1, DIAPH3, DICER1, DIDO1, DIMT1, DIS3,
DIS3L2, DKC1, DLAT, DLD, DLST, DLX2, DLX4, DMAP1, DNAAF4, DNAH1, DNAJA1, DNAJA2, DNAJA3, DNAJA4, DNAJB1, DNAJB11, DNAJB6, DNAJC10, DNAJC13, DNAJC7, DNAJC8, DNAJC9, DNM1, DNM1L, DNM2,
DNM3, DNMT1, DNTT, DOCK1, DOCK2, DOCK8, DOK1, DOK7, DPF2, DPM1, DPY30, DPYSL2, DPYSL3, DR1, DRAP1, DRG1, DSC1, DSC2, DSG1, DSG4, DSP, DST, DTD1, DTNA, DTYMK,
DUS3L, DUT, DYNC1H1, DYNC1I2, DYNC1LI1, DYNC1LI2, DYNLL1, DYNLL2, DYSF, E2F1, E2F3, EBNA1BP2, ECH1, ECPAS, ECT2, EDC4, EEA1, EED, EEF1A1, EEF1A2, EEF1B2, EEF1D, EEF1E1, EEF1G, EEF2,
EEFSEC, EFNA1, EFTUD2, EGFR, EHD1, EHD4, EHHADH, EID1, EIF2AK2, EIF2AK4, EIF2S1, EIF2S2, EIF2S3, EIF3A, EIF3B, EIF3C, EIF3CL, EIF3D, EIF3E, EIF3F, EIF3G, EIF3H, EIF3I, EIF3K, EIF3L,
EIF3M, EIF4A1, EIF4A2, EIF4A3, EIF4B, EIF4E, EIF4EBP3, EIF4ENIF1, EIF4G1, EIF4G2, EIF4G3, EIF4H, EIF5, EIF5A, EIF5A2, EIF5B, EIF6, ELAVL1, ELF1, ELMO2, ELOC, ELP1, EMD, EMG1, EML4,
ENAH, ENKD1, ENO1, ENO2, ENOX2, EP300, EP400, EPB41, EPB41L1, EPB41L2, EPB41L3, EPB41L5, EPDR1, EPN1, EPPK1, EPRS1, EPS15, EPS15L1, EPS8, EPS8L2, ERCC3, ERG, ERGIC3, ERH, ERI1,
ERI2, ERLIN1, ERLIN2, ERP44, ESD, ESF1, ESR1, ESRP2, ESYT1, ESYT2, ETF1, ETFA, ETS1, ETV1, ETV6, EWSR1, EXOC1, EXOC2, EXOC3, EXOC4, EXOC5, EXOC7, EXOSC1, EXOSC10, EXOSC2,
EXOSC3, EXOSC4, EXOSC5, EXOSC6, EXOSC7, EXOSC8, EXOSC9, EZR, F7, FAF1, FAF2, FAM110B, FAM120A, FAM151B, FAM91A1, FANCD2, FANCI, FAR1, FARP1, FARSB, FASN, FASTKD2, FAT1, FAU, FBL,
FBXO22, FBXW7, FBXW8, FCF1, FCHSD1, FDFT1, FEN1, FER, FERMT1, FERMT2, FERMT3, FGFBP1, FHOD1, FIP1L1, FIS1, FKBP1A, FKBP4, FKBP8, FLCN, FLG, FLG2, FLII, FLNA, FLNB, FLNC,
FLOT1, FLOT2, FMN1, FMNL1, FMR1, FN1, FNIP1, FNTA, FOXK1, FOXK2, FRG1, FSCN1, FTO, FTSJ3, FUBP1, FUBP3, FUS, FXR1, FXR2, FYCO1, FYTTD1, G3BP1, G3BP2, G6PD, GABARAP,
GABARAPL1, GABARAPL2, GAK, GAL3ST4, GALE, GALK1, GANAB, GAPDH, GAR1, GARS1, GART, GATAD2A, GATAD2B, GCDH, GCN1, GDF15, GDI2, GEMIN2, GEMIN4, GEMIN5, GFAP, GFM1, GFPT1, GFPT2, GGH,
GIPC1, GLA, GLO1, GLRX3, GLUD1, GM2A, GMFB, GMPPA, GMPS, GNA12, GNA13, GNA14, GNAI2, GNAI3, GNAL, GNAO1, GNAS, GNAT3, GNB1L, GNL3, GOLGA2, GOLGA7, GOLGB1, GOLPH3, GOT1,
GP1BB, GPAM, GPATCH4, GPC4, GPC6, GPD2, GPI, GPKOW, GPRC5A, GRB2, GRB7, GRIA4, GRK2, GRK3, GRSF1, GRWD1, GSDME, GSE1, GSK3A, GSK3B, GSN, GSPT1, GSTK1, GSTM1, GSTM3,
GSTO1, GSTP1, GTF2B, GTF2E1, GTF2E2, GTF2F2, GTF2I, GTF3C1, GTF3C2, GTF3C3, GTF3C4, GTF3C5, GTF3C6, GTPBP1, GTPBP10, GTPBP2, GTPBP4, GUCY2F, GUF1, GULP1, GVINP1, GYG1, GYS1, GZMA, GZMB,
H1-0, H1-1, H1-10, H1-2, H1-3, H1-4, H1-5, H2AC1, H2AC19, H2AC21, H2AC25, H2AC4, H2AC7, H2AJ, H2AX, H2AZ1, H2AZ2, H2BC1, H2BC11, H2BC12, H2BC12L, H2BC13, H2BC15, H2BC17, H2BC21,
H2BC3, H2BC5, H2BC7, H2BC9, H3-3A, H3-4, H3C2, H4C6, HACD3, HACL2, HADHA, HADHB, HARS1, HARS2, HASPIN, HAT1, HAX1, HBA2, HBE1, HBG1, HBG2, HBS1L, HBZ, HDAC1, HDAC2,
HDAC5, HDAC6, HDAC9, HDGF, HDHD5, HDLBP, HEATR1, HEATR3, HEBP1, HEBP2, HELLS, HERC1, HERC2, HERPUD1, HEXIM1, HEXIM2, HIGD1A, HIP1, HIP1R, HIRA, HJURP, HK2, HKDC1, HLA-B, HLTF,
HMBOX1, HMGA1, HMGA2, HMGB1, HMGB2, HMGB3, HMMR, HNF1A, HNF4A, HNRNPA0, HNRNPA1, HNRNPA2B1, HNRNPA3, HNRNPAB, HNRNPC, HNRNPCL1, HNRNPD, HNRNPDL, HNRNPF, HNRNPH1, HNRNPH2, HNRNPH3, HNRNPK, HNRNPL, HNRNPLL,
HNRNPM, HNRNPR, HNRNPU, HNRNPUL1, HNRNPUL2, HOXB7, HOXC4, HOXD4, HP1BP3, HPRT1, HPSE, HRNR, HS2ST1, HSCB, HSD17B10, HSD17B12, HSD17B4, HSD17B8, HSDL2, HSF1, HSP90AA1, HSP90AA2P, HSP90AA4P, HSP90AB1, HSP90AB2P,
HSP90AB4P, HSP90B1, HSPA12A, HSPA1B, HSPA1L, HSPA4, HSPA4L, HSPA5, HSPA6, HSPA7, HSPA8, HSPA9, HSPB1, HSPBP1, HSPD1, HSPE1, HSPG2, HSPH1, HTATSF1, HTR7, HTRA1, HTT, HUWE1, HYOU1, IARS1,
ICAM1, IDH1, IDH2, IDH3A, IDH3B, IDH3G, IDI1, IDS, IFI16, IFIH1, IGF2BP1, IGF2BP2, IGF2BP3, IGF2R, IGHG1, IGHG2, IGHM, IGKV1-5, IGSF8, IK, IKBIP, IKBKB, IKBKE, IKBKG, ILF2,
ILF3, ILK, ILKAP, IMMT, IMP3, IMPA1, IMPDH1, IMPDH2, INPP4B, INPPL1, INTS1, INTS10, INTS12, INTS13, INTS14, INTS15, INTS3, INTS5, INTS6, IPO13, IPO4, IPO5, IPO7, IPO8, IPO9,
IQCB1, IQGAP1, IQGAP2, IQGAP3, IQSEC1, IRAK1, IRF3, IRGQ, IRS4, ISG15, IST1, ISY1, ITCH, ITGA4, ITGA5, ITGAV, ITGB1, ITGB2, ITGB4, ITPR3, ITSN2, JPT2, JUP, KANK2, KARS1,
KAT2A, KAT2B, KBTBD6, KCNAB1, KCNAB2, KCND3, KCNH2, KCTD12, KDELR2, KDM1A, KEAP1, KHDRBS1, KHSRP, KIAA0408, KIDINS220, KIF11, KIF21A, KIF23, KIF27, KIF2A, KIF2C, KIF4A, KIF5A, KIF5B, KIF5C,
KIFBP, KIFC1, KLB, KLC1, KLF16, KLHL12, KLHL40, KMT2D, KMT5C, KPNA1, KPNA2, KPNA3, KPNA4, KPNB1, KRT1, KRT10, KRT13, KRT14, KRT15, KRT16, KRT17, KRT18, KRT19, KRT2, KRT24,
KRT3, KRT31, KRT33B, KRT35, KRT4, KRT5, KRT6A, KRT6B, KRT6C, KRT7, KRT71, KRT73, KRT75, KRT76, KRT77, KRT78, KRT8, KRT80, KRT82, KRT85, KRT9, KTI12, KTN1, KYAT3, KYNU,
L3MBTL3, LAD1, LAGE3, LAMA5, LAMB2, LANCL1, LARP1, LARP1B, LARP4, LARP4B, LARS1, LAS1L, LASP1, LBR, LCP1, LDHA, LDHB, LDLRAP1, LEO1, LETM1, LETM2, LGALS1, LGALS3BP, LGALS7B, LGMN,
LIG3, LIG4, LIMA1, LIMS1, LIN28B, LIN7A, LIN7C, LLGL1, LLGL2, LMAN2, LMNA, LMNB1, LMO7, LONP1, LPCAT1, LPCAT2, LRBA, LRIF1, LRP11, LRPPRC, LRRC15, LRRC40, LRRC47, LRRC59, LRRC8C,
LRRFIP2, LRWD1, LSG1, LSM1, LSM12, LSM14A, LSM14B, LSM2, LSM3, LSM4, LSM6, LSM7, LUC7L, LUC7L2, LUC7L3, LUZP1, LYAR, LYPLA1, LYPLA2, LYPLAL1, LYZ, LZTR1, M6PR, MACF1, MACROD1,
MACROH2A1, MAD1L1, MAD2L1, MAGED1, MAGED2, MAGOH, MAIP1, MAMDC2, MAP1A, MAP1B, MAP1LC3B, MAP1S, MAP2, MAP2K2, MAP2K3, MAP2K5, MAP2K7, MAP3K1, MAP3K11, MAP3K14, MAP3K7, MAP4, MAP4K2, MAP4K4, MAPK1,
MAPK13, MAPK14, MAPK8, MAPKAP1, MAPRE1, MARCKS, MARCKSL1, MARK1, MARK2, MARK3, MARK4, MARS1, MAT2A, MATR3, MAX, MAZ, MBD3, MBNL1, MCCC2, MCF2L, MCM2, MCM3, MCM4, MCM5, MCM6,
MCM7, MDC1, MDH2, MDM2, MDN1, ME2, MED1, MED14, MED4, MELK, MEMO1, MET, METAP2, METTL1, METTL13, METTL16, METTL17, MFAP4, MGME1, MGMT, MICOS13, MICU1, MICU2, MIF, MLEC,
MLF2, MLH1, MLKL, MMP2, MMS19, MMS22L, MNDA, MOB1A, MOGS, MORF4L1, MORF4L2, MOV10, MPG, MPHOSPH10, MPO, MPP1, MPP2, MPRIP, MRE11, MRM1, MRPL11, MRPL12, MRPL13, MRPL16, MRPL17,
MRPL19, MRPL22, MRPL40, MRPL43, MRPL48, MRPL9, MRPS11, MRPS12, MRPS14, MRPS16, MRPS18B, MRPS18C, MRPS2, MRPS22, MRPS23, MRPS27, MRPS28, MRPS31, MRPS34, MRPS35, MRPS6, MRPS7, MRPS9, MRTO4, MSH2,
MSH3, MSH6, MSI2, MSN, MSX2, MTA1, MTA2, MTDH, MTFMT, MTHFD1, MTHFD1L, MTHFD2, MTPN, MTREX, MVP, MYBBP1A, MYC, MYH10, MYH14, MYH2, MYH9, MYL12A, MYL12B, MYL4, MYL6,
MYLK2, MYO15B, MYO18A, MYO1A, MYO1B, MYO1C, MYO1E, MYO1F, MYO3B, MYO5C, MYO6, MYO9A, MYO9B, MYOCD, NAA10, NAA15, NAA38, NACA, NACC1, NAP1L1, NAP1L4, NAPA, NAPG, NARF, NARS1,
NARS2, NASP, NAT10, NBN, NBR1, NCAPD2, NCAPD3, NCAPG, NCAPH, NCBP1, NCF4, NCKAP1L, NCOA6, NCOA7, NCOR1, NCOR2, NCSTN, NDC80, NDRG1, NDUFA2, NDUFA5, NDUFA8, NDUFA9, NDUFS1, NDUFS2,
NDUFS3, NDUFV2, NECAP2, NEDD4, NEK9, NELFA, NELFB, NELFCD, NELFE, NEXN, NFAT5, NFATC2IP, NFIC, NFKB1, NHERF1, NHP2, NIBAN1, NIBAN2, NIF3L1, NINL, NIP7, NIPBL, NIPSNAP1, NIPSNAP2, NIT1,
NKRF, NKTR, NLN, NME1, NME2, NME4, NMT1, NOA1, NOB1, NOC2L, NOC3L, NOC4L, NOL7, NOL8, NOLC1, NOM1, NOMO1, NONO, NOP10, NOP14, NOP16, NOP2, NOP53, NOP56, NOP58,
NOP9, NOTCH1, NOTCH3, NPEPPS, NPLOC4, NPM1, NQO1, NQO2, NR1H4, NR2C2, NR2F2, NR2F6, NRDC, NRF1, NSD2, NSDHL, NSF, NSL1, NSMAF, NSRP1, NSUN2, NSUN4, NSUN5, NTPCR, NUAK1,
NUCLEOLIN, NUDC, NUDT1, NUDT16, NUDT16L1, NUDT21, NUF2, NUFIP2, NUMA1, NUP133, NUP153, NUP155, NUP188, NUP205, NUP210, NUP214, NUP37, NUP88, NUP93, NUP98, NUSAP1, NXF1, OAT, OBSL1, OFD1,
OGDH, OGDHL, OGT, OLA1, OPA1, OPLAH, ORC2, ORC3, ORC4, ORC6, OSBPL8, OSGEP, OTUB1, OTUD4, OTULINL, OXSR1, P4HA1, P4HB, PA2G4, PABPC1, PABPC3, PABPC4, PABPN1, PACS1, PAEP,
PAFAH1B2, PAFAH1B3, PAICS, PAIP1, PAIP2, PAK1, PAK1IP1, PAK4, PAK5, PARN, PARP1, PARP2, PARP4, PARVA, PARVB, PATL1, PATZ1, PAWR, PAXIP1, PBRM1, PBXIP1, PCBD1, PCBP1, PCBP2, PCBP3,
PCF11, PCK2, PCLO, PCM1, PCMT1, PCMTD2, PCNA, PDAP1, PDCD10, PDCD5, PDCD6, PDCD6IP, PDCD7, PDE4D, PDF, PDHA1, PDHB, PDIA3, PDIA4, PDIA6, PDK1, PDLIM5, PDLIM7, PDPK1, PDX1,
PDXK, PEBP1, PECAM1, PECR, PEF1, PEG10, PEG3, PELO, PELP1, PES1, PFDN2, PFKFB3, PFKL, PFKM, PFKP, PFN1, PFN2, PGAM1, PGAM2, PGAM5, PGAP1, PGD, PGGT1B, PGK1, PGM2,
PGR, PGRMC1, PHB1, PHB2, PHF1, PHF14, PHF3, PHF5A, PHGDH, PHKA2, PI4KA, PIAS4, PICALM, PIGK, PIK3C2A, PIK3R2, PIK3R4, PIM1, PIMREG, PIN1, PIP, PIP4K2A, PKLR, PKM, PKN1,
PKN2, PKP1, PKP3, PLAA, PLCB3, PLEC, PLGRKT, PLIN3, PLK1, PLOD1, PLOD2, PLOD3, PLRG1, PLS1, PLS3, PMM1, PMVK, PNKP, PNN, PNO1, PNP, PNPLA6, PNRC2, POF1B, POFUT2,
POGZ, POLB, POLD1, POLD2, POLD3, POLDIP2, POLDIP3, POLE, POLG, POLG2, POLR1A, POLR1B, POLR1C, POLR1D, POLR1F, POLR1G, POLR2A, POLR2B, POLR2C, POLR2D, POLR2E, POLR2H, POLR2I, POLR3A, POLR3B,
POLR3C, POLR3D, POLR3E, POLR3F, POLR3H, POLRMT, POP1, POP4, POP5, POR, POTEE, POTEKP, POU2AF1, POU2F1, POU2F2, PPA1, PPA2, PPIA, PPID, PPIG, PPIH, PPIL1, PPIL4, PPL, PPM1A,
PPM1B, PPP1CA, PPP1CB, PPP1CC, PPP1R10, PPP1R12A, PPP1R8, PPP1R9B, PPP2CA, PPP2CB, PPP2R1A, PPP2R1B, PPP2R2A, PPP2R2B, PPP2R2D, PPP2R5C, PPP2R5E, PPP3CA, PPP3CB, PPP6C, PPP6R3, PPT1, PRDX1, PRDX2, PRDX3,
PRDX4, PRDX6, PRH2, PRKAA1, PRKAA2, PRKAB1, PRKAB2, PRKACA, PRKACB, PRKAG1, PRKAG2, PRKAR1A, PRKAR2A, PRKCA, PRKCB, PRKCD, PRKCI, PRKCSH, PRKCZ, PRKD1, PRKDC, PRKN, PRMT1, PRMT5, PRP4K,
PRPF19, PRPF3, PRPF31, PRPF38B, PRPF39, PRPF4, PRPF40A, PRPF6, PRPF8, PRPH, PRPS2, PRR4, PRRC2A, PRRC2C, PRXL2A, PSIP1, PSMA1, PSMA2, PSMA3, PSMA4, PSMA5, PSMA6, PSMA7, PSMB1, PSMB2,
PSMB3, PSMB4, PSMB5, PSMC1, PSMC2, PSMC3, PSMC4, PSMC5, PSMC6, PSMD1, PSMD11, PSMD12, PSMD13, PSMD14, PSMD2, PSMD3, PSMD4, PSMD6, PSMD7, PSMD9, PSME3, PSME4, PSMG1, PSMG2, PSPC1,
PTBP1, PTBP2, PTBP3, PTCD1, PTCD3, PTGES2, PTGES3, PTK2B, PTPN11, PTPN14, PTPN23, PTRH1, PTRH2, PTTG1, PUF60, PUM1, PUM2, PURA, PUS1, PUS7, PUS7L, PWP1, PWP2, PXN, PYCR1,
PYCR3, PYGB, PYGL, QARS, QKI, QPCT, QRSL1, RAB10, RAB11B, RAB11FIP5, RAB13, RAB15, RAB1A, RAB1B, RAB33B, RAB35, RAB39A, RAB3GAP2, RAB5C, RAB7A, RAC1, RAC2, RACGAP1, RACK1, RAD18,
RAD21, RAD50, RAE1, RAF1, RAI14, RALY, RAMAC, RAN, RANBP1, RANBP2, RANBP3, RANBP6, RANGAP1, RAP1B, RAP2B, RAP2C, RARS1, RARS2, RASA1, RASAL3, RASSF5, RAVER1, RB1, RB1CC1, RBBP4,
RBBP5, RBBP6, RBBP7, RBM10, RBM12, RBM14, RBM15, RBM17, RBM19, RBM22, RBM26, RBM27, RBM28, RBM3, RBM34, RBM39, RBM4, RBM42, RBM45, RBM4B, RBMS1, RBMX, RBMXL2, RBSN, RCBTB1,
RCC1, RCC2, RCN2, RCOR1, RDX, RECQL, REPIN1, RFC1, RFC2, RFC3, RFC4, RFC5, RGS2, RHBDD2, RHOT1, RHOT2, RIF1, RING1, RIOK1, RNASE3, RNASEH1, RNF146, RNF149, RNF2, RNGTT,
RNH1, RNMT, RNPC3, RNPEP, RO60, ROCK2, RPA1, RPA2, RPA3, RPF2, RPL10, RPL10A, RPL10L, RPL11, RPL12, RPL13, RPL13A, RPL14, RPL15, RPL17, RPL18, RPL18A, RPL19, RPL21, RPL22,
RPL23, RPL23A, RPL24, RPL26, RPL26L1, RPL27, RPL27A, RPL28, RPL29, RPL3, RPL30, RPL31, RPL32, RPL34, RPL35, RPL35A, RPL36, RPL36A, RPL37, RPL37A, RPL38, RPL4, RPL5, RPL6, RPL7,
RPL7A, RPL7L1, RPL8, RPLP0, RPLP1, RPLP2, RPN1, RPN2, RPP30, RPP38, RPS10, RPS11, RPS12, RPS13, RPS14, RPS15, RPS15A, RPS16, RPS17, RPS18, RPS19, RPS19BP1, RPS2, RPS20, RPS21,
RPS23, RPS24, RPS25, RPS26, RPS27, RPS27L, RPS28, RPS29, RPS3, RPS3A, RPS4X, RPS4Y1, RPS4Y2, RPS5, RPS6, RPS6KA1, RPS6KA2, RPS6KA3, RPS6KA4, RPS6KA6, RPS6KB2, RPS7, RPS8, RPS9, RPSA,
RPTN, RPUSD2, RPUSD3, RRAS2, RRBP1, RRM1, RRP1, RRP12, RRP1B, RRP36, RRS1, RSL1D1, RSU1, RTCA, RTCB, RTRAF, RUNX2, RUVBL1, RUVBL2, RXRB, S100A10, S100A11, S100A16, S100A2, S100A6,
S100A7, S100A8, S100A9, SACK1D, SACK1H, SACS, SAFB, SAFB2, SAG, SAMHD1, SAR1A, SAR1B, SARS1, SART1, SART3, SATB1, SCAF11, SCAF4, SCAMP3, SCAP, SCCPDH, SCD, SCFD2, SCIN, SCN3A,
SCO2, SCRIB, SCYL1, SCYL2, SDAD1, SDC3, SDCBP, SDF2L1, SDF4, SDHA, SDHB, SDHC, SEC22B, SEC23A, SEC23B, SEC24A, SEC24B, SEC24C, SEC31A, SEC31B, SEC61A1, SEC61B, SEC63, SEH1L, SEPTIN2,
SEPTIN7, SEPTIN9, SERBP1, SERPINB12, SERPINB13, SERPINB2, SERPINB3, SERPINB4, SERPINB8, SERPINB9, SERPINH1, SET, SETX, SF1, SF3A1, SF3A2, SF3A3, SF3B1, SF3B2, SF3B3, SF3B4, SF3B5, SFMBT1, SFN, SFPQ,
SFXN3, SGO1, SGPL1, SH3BP1, SHC1, SHMT1, SHMT2, SHOC2, SHROOM3, SIK2, SIK3, SIN3A, SIPA1, SIRT1, SIRT3, SIRT6, SIRT7, SKIC3, SKIC8, SKIL, SKP1, SLC16A1, SLC16A3, SLC1A3, SLC1A5,
SLC25A1, SLC25A10, SLC25A11, SLC25A12, SLC25A13, SLC25A19, SLC25A21, SLC25A22, SLC25A24, SLC25A3, SLC25A33, SLC25A4, SLC25A5, SLC25A6, SLC27A4, SLC2A1, SLC39A7, SLC3A2, SLC4A5, SLC7A5, SLIRP, SLIT2, SLK, SLTM, SMAD3,
SMAD6, SMAD7, SMAP2, SMARCA1, SMARCA2, SMARCA4, SMARCA5, SMARCAD1, SMARCAL1, SMARCB1, SMARCC1, SMARCC2, SMARCD1, SMARCE1, SMC1A, SMC2, SMC3, SMC4, SMCHD1, SMG6, SMN2, SMPD3, SMPD4, SMU1, SMURF1,
SMURF2, SNAP23, SND1, SNRNP200, SNRNP27, SNRNP40, SNRNP48, SNRNP70, SNRPA, SNRPA1, SNRPB, SNRPB2, SNRPC, SNRPD1, SNRPD2, SNRPD3, SNRPE, SNRPF, SNRPG, SNTA1, SNU13, SNUPN, SNW1, SNX3, SOS1,
SOX15, SOX9, SP1, SPARC, SPATS2L, SPECC1, SPECC1L, SPG7, SPI1, SPIN1, SPIN3, SPINDOC, SPR, SPTAN1, SPTBN1, SPTLC1, SQOR, SQSTM1, SREK1, SRI, SRM, SRP14, SRP19, SRP54, SRP68,
SRP72, SRP9, SRPK1, SRPK2, SRPRA, SRPRB, SRRM1, SRRM2, SRRT, SRSF1, SRSF10, SRSF11, SRSF2, SRSF3, SRSF4, SRSF5, SRSF6, SRSF7, SRSF9, SSB, SSBP1, SSH1, SSR1, SSR3, SSR4,
SSRP1, ST13, STAG1, STAT1, STAT2, STAT3, STAT5B, STAU1, STBD1, STING1, STIP1, STK10, STK3, STK33, STK38, STK4, STMN1, STOM, STON2, STRAP, STRBP, STT3A, STUB1, STX4, STXBP2,
STXBP3, SUB1, SUCLG1, SUGP2, SUGT1, SUMO2, SUMO3, SUN2, SUPT16H, SUPT4H1, SUPT5H, SUPV3L1, SURF4, SVIL, SWAP70, SYCP2, SYK, SYMPK, SYNCRIP, SYNE1, SYNPO, TAB1, TAC1, TADA3, TAF1,
TAF12, TAF15, TAF9, TAGLN2, TAL1, TANK, TAOK1, TAOK2, TARDBP, TARS1, TARS2, TBC1D15, TBC1D2B, TBCD, TBK1, TBKBP1, TBL1XR1, TBL2, TCEAL1, TCEANC2, TCERG1, TCF20, TCF4, TCF7L2, TCOF1,
TCP1, TDP1, TDRD5, TECR, TEFM, TENM3, TENT4A, TERF2, TERF2IP, TERT, TEX10, TEX15, TF, TFAM, TFB2M, TFG, TFPI, TFRC, TGM1, TGM2, TGM3, THAP11, THBS1, THOC1, THOC2,
THOC6, THRA, THRAP3, THRB, THUMPD1, THYN1, TIA1, TIAL1, TICAM2, TIMM13, TIMM23, TIMM44, TIMM50, TIMMDC1, TINF2, TJP1, TJP2, TK1, TKT, TLN1, TMC1, TMED1, TMED10, TMED2, TMED7,
TMED9, TMEM109, TMEM160, TMEM214, TMEM33, TMOD3, TMPO, TMTC2, TMX1, TNIK, TNK1, TNK2, TNKS, TNPO1, TNPO2, TNRC6B, TNXB, TOE1, TOMM22, TOMM34, TOMM70, TONSL, TOP1, TOP2A, TOP2B,
TOP3A, TOX4, TP53, TP53BP1, TPI1, TPM1, TPM2, TPM3, TPM4, TPP1, TPR, TPT1, TRA2A, TRA2B, TRAFD1, TRAP1, TRIM11, TRIM21, TRIM23, TRIM25, TRIM28, TRIM29, TRIM33, TRIM45, TRIM56,
TRIP12, TRIP13, TRMT112, TRMT1L, TRMT2A, TRMT6, TRMT61A, TRMT61B, TRPV4, TRRAP, TRUB1, TSG101, TSLIG2, TSLIG3A, TSLIG3B, TSLIG3C, TSN, TSR1, TSR2, TTBK2, TTC27, TTC9C, TTK, TTLL12, TTN,
TUBA1A, TUBA1B, TUBA1C, TUBA3C, TUBA3E, TUBA4A, TUBA8, TUBAL3, TUBB, TUBB1, TUBB2A, TUBB2B, TUBB3, TUBB4A, TUBB4B, TUBB6, TUBB8, TUBG1, TUBGCP2, TUBGCP3, TUFM, TUT4, TWF1, TXN, TYMS,
U2AF1, U2AF2, U2SURP, UACA, UBA1, UBA5, UBA52, UBA7, UBAP2L, UBB, UBC, UBD, UBE2L3, UBE2M, UBE2N, UBE2NL, UBE2O, UBE2Q1, UBE2S, UBE3A, UBE3C, UBL4A, UBL5, UBR2, UBR4,
UBR5, UCHL5, UCK2, UFL1, UGDH, UHRF1, ULK3, UNC45A, UNC80, UPF1, UPF2, UQCRC2, USF1, USF2, USP10, USP11, USP15, USP34, USP39, USP48, USP7, USP9X, UTP14A, UTP18, UTP3,
UTRN, VAMP8, VAPA, VARS1, VARS2, VASP, VAV1, VAV2, VAV3, VBP1, VCAM1, VCL, VCP, VDAC1, VDAC2, VIM, VIPAS39, VPS26A, VPS28, VPS33B, VPS35, VPS45, VRK1, VSIG8, VTA1,
VTN, WAPL, WASHC5, WBP2, WBP4, WDFY3, WDR1, WDR11, WDR18, WDR26, WDR33, WDR36, WDR45B, WDR48, WDR5, WDR6, WDR62, WDR77, WEE1, WIZ, WRN, WWP1, WWP2, XAB2, XIRP1,
XPA, XPC, XPNPEP3, XPO1, XPO4, XPO5, XPO6, XPO7, XPOT, XRCC1, XRCC4, XRCC5, XRN1, XRN2, YAE1, YARS1, YARS2, YBEY, YBX1, YBX3, YES1, YTHDC2, YTHDF1, YTHDF2, YTHDF3,
YWHAB, YWHAE, YWHAG, YWHAH, YWHAQ, YWHAZ, YY1, ZBED4, ZC2HC1A, ZC3H11A, ZC3H14, ZC3H15, ZC3H4, ZC3HAV1, ZC3HAV1L, ZCCHC3, ZCCHC8, ZFP91, ZFR, ZMAT5, ZMPSTE24, ZNF121, ZNF148, ZNF16, ZNF207,
ZNF280D, ZNF281, ZNF283, ZNF300, ZNF326, ZNF460, ZNF510, ZNF512B, ZNF552, ZNF638, ZNF670, ZNF787, ZNF8, ZNFX1, ZRANB2, ZW10, ZWILCH, ZYX

Link: http://www.ncbi.nlm.nih.gov/gene/2547
